Disease: depressive disorder
Species: Saccharomyces cerevisiae S288C
Database: Alliance of Genome Resources disease annotations
Description: A mood disorder characterized by persistent sadness, emptiness, or irritability and decreased ability to function.
Identifier: DOID:1596
Synonyms: depression; depressive disorders; depressive neuroses; depressive neurosis; depressive syndrome; depressivity
Parent terms: is a mood disorder
Child terms with annotated genes: major depressive disorder (9)
Evidence codes: IEA electronic annotation

Associated genes (26):
- ATP7 (F1F0 ATP synthase subunit d): implicated via orthology, IEA based on Atp5pd (Rno)
- BNA4 (kynurenine 3-monooxygenase): marker via orthology, IEA based on Kmo (Rno)
- CAT2 (carnitine O-acetyltransferase CAT2): marker via orthology, IEA based on Chat (Rno)
- CTA1 (catalase A): marker via orthology, IEA based on CAT (Hsa)
- CTT1 (catalase T): marker via orthology, IEA based on CAT (Hsa)
- DAL80 (Dal80p): implicated via orthology, IEA based on GATA2 (Hsa)
- FUS3 (mitogen-activated serine/threonine-protein kinase FUS3): marker via orthology, IEA based on MAPK1 (Hsa)
- FZO1 (mitofusin): marker via orthology, IEA based on Mfn2 (Rno)
- GAT1 (Gat1p): implicated via orthology, IEA based on GATA1 (Hsa), GATA2 (Hsa) | marker via orthology, IEA based on Gata1 (Rno)
- GIN4 (protein kinase GIN4): implicated via orthology, IEA based on sad-1 (Cel)
- GZF3 (Gzf3p): marker via orthology, IEA based on Gata1 (Rno) | implicated via orthology, IEA based on GATA1 (Hsa), GATA2 (Hsa)
- HSL1 (protein kinase HSL1): implicated via orthology, IEA based on sad-1 (Cel)
- KCC4 (serine/threonine protein kinase): implicated via orthology, IEA based on sad-1 (Cel)
- KSS1 (mitogen-activated serine/threonine-protein kinase KSS1): marker via orthology, IEA based on MAPK1 (Hsa)
- MRK1 (putative serine/threonine protein kinase MRK1): marker via orthology, IEA based on Gsk3b (Rno)
- PDE2 (3',5'-cyclic-nucleotide phosphodiesterase PDE2): implicated via orthology, IEA based on Pde4d (Rno), pde-4 (Cel)
- PEP4 (proteinase A): marker via orthology, IEA based on REN (Hsa)
- PHO85 (cyclin-dependent serine/threonine-protein kinase PHO85): implicated via orthology, IEA based on Cdk5 (Rno)
- PKH1 (serine/threonine protein kinase PKH1): implicated via orthology, IEA based on pdk-1 (Cel)
- PKH2 (serine/threonine protein kinase PKH2): implicated via orthology, IEA based on pdk-1 (Cel)
- QCR7 (ubiquinol--cytochrome-c reductase subunit 7): marker via orthology, IEA based on Uqcrb (Rno)
- RIM11 (serine/threonine protein kinase RIM11): marker via orthology, IEA based on Gsk3b (Rno)
- STE4 (G protein subunit beta): implicated via orthology, IEA based on GNB3 (Hsa)
- UGA1 (4-aminobutyrate transaminase): implicated via orthology, IEA based on Abat (Rno)
- VPS30 (beclin 1): marker via orthology, IEA based on BECN1 (Hsa)
- YAK1 (serine/threonine protein kinase YAK1): implicated via orthology, IEA based on hpk-1 (Cel)

Further genes annotated to more specific terms (7):
CMD1, SSA1, SSA2, SSA3, SSA4, TEP1, TIF3
